Curated Gene Ontology annotations of one organism
Evidence codes: ISS sequence or structural similarity

mitochondrial inner membrane (cellular component, GO:0005743)
- MT-CYB (Cytochrome b): located in, ISS

Organism: Sorex haydeni
